Organism: Danio rerio
Source: Gene Ontology annotations
Aspect: biological process
Evidence codes: IEA electronic annotation; IMP mutant phenotype

Genes annotated directly (2):
- bmp7b (bone morphogenetic protein 7b): involved in, IEA
- ift122 (intraflagellar transport 122 homolog (Chlamydomonas)): involved in, IMP PMID:20493458

Further genes annotated to more specific terms (5):
fgf1a gdnfa kif26ba lhx1a tcf21

GO term: mesonephros development
The process whose specific outcome is the progression of the mesonephros over time, from its formation to the mature structure. In mammals, the mesonephros is the second of the three embryonic kidneys to be established and exists only transiently. In lower vertebrates such as fish and amphibia, the mesonephros will form the mature kidney.
Identifier: GO:0001823
Synonyms: Wolffian body development
Parent terms: is a kidney development
Child terms with annotated genes: mesonephric epithelium development (5)
